Organism: Homo sapiens
Source: Enrichr library DisGeNET
Set type: genes associated with a disease
Resource: https://www.disgenet.org

Genes (37):
- ABCG2 (ATP binding cassette subfamily G member 2 (JR blood group))
- ACP5 (acid phosphatase 5, tartrate resistant)
- ADAM17 (ADAM metallopeptidase domain 17)
- ALPL (alkaline phosphatase, biomineralization associated)
- BTF3P11 (basic transcription factor 3 pseudogene 11)
- CASR (calcium sensing receptor)
- CDKN1A (cyclin dependent kinase inhibitor 1A)
- CDKN1B (cyclin dependent kinase inhibitor 1B)
- CEBPB (CCAAT enhancer binding protein beta)
- CRP (C-reactive protein)
- CYP24A1 (cytochrome P450 family 24 subfamily A member 1)
- CYP27B1 (cytochrome P450 family 27 subfamily B member 1)
- CYP2B6 (cytochrome P450 family 2 subfamily B member 6)
- EGF (epidermal growth factor)
- FGF23 (fibroblast growth factor 23)
- FGFR1 (fibroblast growth factor receptor 1)
- GCM2 (GCM transcription factor 2)
- HPT (hypoparathyroidism)
- IGF1 (insulin like growth factor 1)
- IL6 (interleukin 6)
- KL (klotho)
- MEN1 (menin 1)
- NR4A3 (nuclear receptor subfamily 4 group A member 3)
- OSCP1 (organic solute carrier partner 1)
- PIK3CA (phosphatidylinositol-4,5-bisphosphate 3-kinase catalytic subunit alpha)
- PIK3CB (phosphatidylinositol-4,5-bisphosphate 3-kinase catalytic subunit beta)
- PIK3CD (phosphatidylinositol-4,5-bisphosphate 3-kinase catalytic subunit delta)
- PIK3CG (phosphatidylinositol-4,5-bisphosphate 3-kinase catalytic subunit gamma)
- PIN1 (peptidylprolyl cis/trans isomerase, NIMA-interacting 1)
- PRRT2 (proline rich transmembrane protein 2)
- PTGS2 (prostaglandin-endoperoxide synthase 2)
- PTH (parathyroid hormone)
- TGFA (transforming growth factor alpha)
- TNFRSF11B (TNF receptor superfamily member 11b)
- TP53 (tumor protein p53)
- TSC1 (TSC complex subunit 1)
- VDR (vitamin D receptor)

Gene list: Hyperparathyroidism, Secondary
